Organism: Homo sapiens
Source: miEAA, NPInter precursor

microRNAs (1):
- hsa-mir-1260b

microRNA set: PARP4
